viable (part 25 of 28)
Candida albicans SC5314, Candida Genome Database phenotype annotations

The ability to grow under standard growth conditions. For S. cerevisiae, this means that visible colonies are formed from single cells on complete glucose medium (YPD) plates at 30 deg C under normal atmospheric conditions.

Identifier: APO:0000113
Parent terms: is a essentiality
Child terms with annotated genes: viable (caspofungin) (8); viable (L-lysine) (1); viable (fluconazole) (1); viable (adenine) (1)
Aspect: observable

Genes whose perturbation gives this phenotype, continued:
- CAALFM_C109350WA: null, haploid, large-scale survey, synthetic complete medium (SDC), 30 deg PMID:30377286
- CAALFM_C405340WA: null, heterozygous diploid, large-scale survey PMID:17604452
- CAALFM_C208720WA (uncharacterized protein): null, haploid, large-scale survey, synthetic complete medium (SDC), 30 deg PMID:30377286
- ILV2: null, heterozygous diploid, large-scale survey PMID:17604452; null, homozygous diploid, classical genetics PMID:20019084
- MON2: null, haploid, large-scale survey, synthetic complete medium (SDC), 30 deg PMID:30377286
- FGR2: null, homozygous diploid, systematic mutation set PMID:20543849; null, heterozygous diploid, large-scale survey PMID:17604452; null, haploid, large-scale survey, synthetic complete medium (SDC), 30 deg PMID:30377286; 1 more
- CAALFM_C502800CA: null, haploid, large-scale survey, synthetic complete medium (SDC), 30 deg PMID:30377286
- MET16 (phosphoadenylyl-sulfate reductase (thioredoxin)): null, haploid, large-scale survey, synthetic complete medium (SDC), 30 deg PMID:30377286; null, heterozygous diploid, large-scale survey PMID:17604452
- CAALFM_C503840WA: null, heterozygous diploid, large-scale survey PMID:17604452
- CAALFM_C202280WA: null, haploid, large-scale survey, synthetic complete medium (SDC), 30 deg PMID:30377286
- AOX2: null, heterozygous diploid, large-scale survey PMID:17604452; null, haploid, large-scale survey, synthetic complete medium (SDC), 30 deg PMID:30377286; null, homozygous diploid, classical genetics PMID:11368790; 1 more
- HGT13: null, haploid, large-scale survey, synthetic complete medium (SDC), 30 deg PMID:30377286; null, homozygous diploid, classical genetics PMID:19383674
- RIO1: repressible, homozygous diploid, large-scale survey, under repressive conditions PMID:34764269; null, homozygous diploid, classical genetics, viable but extremely slow growing PMID:42013161
- CAALFM_C200940WA (uncharacterized protein): null, haploid, large-scale survey, synthetic complete medium (SDC), 30 deg PMID:30377286
- RPS23A: null, heterozygous diploid, large-scale survey PMID:17604452
- PTC4: null, homozygous diploid, classical genetics PMID:18708562; null, homozygous diploid, classical genetics PMID:20014041; null, haploid, large-scale survey, synthetic complete medium (SDC), 30 deg PMID:30377286
- CAALFM_CR01320CA: null, heterozygous diploid, large-scale survey PMID:17604452; null, haploid, large-scale survey, synthetic complete medium (SDC), 30 deg PMID:30377286
- BMT4: null, haploid, large-scale survey, synthetic complete medium (SDC), 30 deg PMID:30377286; null, homozygous diploid, classical genetics, rich medium, wild-type growth rate PMID:18234669
- RPB2: null, heterozygous diploid, large-scale survey PMID:17604452
- UBI3: null, heterozygous diploid, large-scale survey PMID:17604452
- CAALFM_C111790WA (bifunctional thymidylate/uridylate kinase): null, heterozygous diploid, large-scale survey PMID:17604452
- ADK1: null, heterozygous diploid, large-scale survey PMID:17604452
- INP52: null, homozygous diploid, classical genetics PMID:38776129; null, haploid, large-scale survey, synthetic complete medium (SDC), 30 deg PMID:30377286; null, heterozygous diploid, large-scale survey PMID:17604452
- CAALFM_C109000WA: null, haploid, large-scale survey, synthetic complete medium (SDC), 30 deg PMID:30377286
- CAALFM_C300640WA: null, homozygous diploid, systematic mutation set PMID:20543849; null, heterozygous diploid, large-scale survey PMID:17604452
- TRM2: null, haploid, large-scale survey, synthetic complete medium (SDC), 30 deg PMID:30377286; null, heterozygous diploid, large-scale survey PMID:17604452
- CAALFM_C702250WA: null, haploid, large-scale survey, synthetic complete medium (SDC), 30 deg PMID:30377286
- CAALFM_C504940WA: null, homozygous diploid, systematic mutation set PMID:20543849; null, haploid, large-scale survey, synthetic complete medium (SDC), 30 deg PMID:30377286; null, heterozygous diploid, large-scale survey PMID:17604452
- CAALFM_C404510WA: null, heterozygous diploid, large-scale survey PMID:17604452; null, homozygous diploid, systematic mutation set PMID:15964282
- URA6: null, heterozygous diploid, large-scale survey PMID:17604452; null, haploid, large-scale survey, synthetic complete medium (SDC), 30 deg PMID:30377286; repressible, homozygous diploid, large-scale survey, under repressive conditions PMID:34764269
- CAALFM_C207010WA: null, haploid, large-scale survey, synthetic complete medium (SDC), 30 deg PMID:30377286
- CAALFM_C105610WA (glutamyl-tRNA(Gln) amidotransferase subunit): null, heterozygous diploid, large-scale survey PMID:17604452
- SEC14: null, heterozygous diploid, large-scale survey PMID:17604452; null, heterozygous diploid, classical genetics, wild-type growth rate PMID:8896277; null, heterozygous diploid, classical genetics PMID:9387231
- MEA1: null, heterozygous diploid, large-scale survey PMID:17604452; null, haploid, large-scale survey, synthetic complete medium (SDC), 30 deg PMID:30377286; null, homozygous diploid, classical genetics PMID:17715368
- CAALFM_C404600CA: repressible, homozygous diploid, large-scale survey, under repressive conditions PMID:34764269
- CAALFM_C406630CA: null, haploid, large-scale survey, synthetic complete medium (SDC), 30 deg PMID:30377286
- CAALFM_C502220CA: null, heterozygous diploid, large-scale survey PMID:17604452; null, haploid, large-scale survey, synthetic complete medium (SDC), 30 deg PMID:30377286
- CCC2: null, haploid, large-scale survey, synthetic complete medium (SDC), 30 deg PMID:30377286; null, heterozygous diploid, large-scale survey PMID:17604452; null, heterozygous diploid, classical genetics PMID:12067343; 1 more
- ALD5: null, heterozygous diploid, large-scale survey PMID:17604452
- CAALFM_C110060CA: null, haploid, large-scale survey, synthetic complete medium (SDC), 30 deg PMID:30377286
- CAALFM_C102940CA: null, haploid, large-scale survey, synthetic complete medium (SDC), 30 deg PMID:30377286
- CAALFM_CR00830WA: repressible, homozygous diploid, large-scale survey, under repressive conditions PMID:34764269; null, haploid, large-scale survey, synthetic complete medium (SDC), 30 deg PMID:30377286
- BZZ1: null, heterozygous diploid, large-scale survey PMID:17604452; null, homozygous diploid, classical genetics PMID:17431925; null, haploid, large-scale survey, synthetic complete medium (SDC), 30 deg PMID:30377286
- MSL5: null, heterozygous diploid, large-scale survey PMID:17604452
- CPR6: null, haploid, large-scale survey, synthetic complete medium (SDC), 30 deg PMID:30377286; null, heterozygous diploid, large-scale survey PMID:17604452
- LCB4: null, heterozygous diploid, large-scale survey PMID:17604452; null, haploid, large-scale survey, synthetic complete medium (SDC), 30 deg PMID:30377286; repressible, homozygous diploid, large-scale survey, under repressive conditions PMID:34764269
- SEC21: null, heterozygous diploid, large-scale survey PMID:17604452
- CAALFM_C111860WA: null, heterozygous diploid, large-scale survey PMID:17604452; null, haploid, large-scale survey, synthetic complete medium (SDC), 30 deg PMID:30377286
- CIRT4B: null, haploid, large-scale survey, synthetic complete medium (SDC), 30 deg PMID:30377286
- PIR32: null, heterozygous diploid, large-scale survey PMID:17604452; null, haploid, large-scale survey, synthetic complete medium (SDC), 30 deg PMID:30377286; null, homozygous diploid, classical genetics PMID:22391823; 1 more
- DLD1 (Dld1p): null, haploid, large-scale survey, synthetic complete medium (SDC), 30 deg PMID:30377286
- PUB1: null, heterozygous diploid, large-scale survey PMID:17604452; null, haploid, large-scale survey, synthetic complete medium (SDC), 30 deg PMID:30377286
- SCT1: null, haploid, large-scale survey, synthetic complete medium (SDC), 30 deg PMID:30377286
- CAALFM_C501260WA: null, haploid, large-scale survey, synthetic complete medium (SDC), 30 deg PMID:30377286
- CAALFM_C405830WA: null, haploid, large-scale survey, synthetic complete medium (SDC), 30 deg PMID:30377286
- CAALFM_C400610WA: null, heterozygous diploid, large-scale survey PMID:17604452; null, homozygous diploid, systematic mutation set PMID:20543849
- ZCF29 (Zcf29p): repressible, homozygous diploid, large-scale survey, under repressive conditions PMID:34764269; null, haploid, large-scale survey, synthetic complete medium (SDC), 30 deg PMID:30377286; null, homozygous diploid, classical genetics PMID:22073120
- ERI1: repressible, homozygous diploid, large-scale survey, under repressive conditions PMID:34764269; repressible, heterozygous diploid, classical genetics PMID:39119676
- CAALFM_C104800CA: null, haploid, large-scale survey, synthetic complete medium (SDC), 30 deg PMID:30377286; null, homozygous diploid, systematic mutation set PMID:20543849; null, heterozygous diploid, large-scale survey PMID:17604452
- CAALFM_C501050CA: repressible, homozygous diploid, large-scale survey, under repressive conditions PMID:34764269; null, haploid, large-scale survey, synthetic complete medium (SDC), 30 deg PMID:30377286
- POM1: null, haploid, large-scale survey, synthetic complete medium (SDC), 30 deg PMID:30377286; null, heterozygous diploid, large-scale survey PMID:17604452
- PGA31: null, homozygous diploid, classical genetics PMID:18765290; null, haploid, large-scale survey, synthetic complete medium (SDC), 30 deg PMID:30377286
- UTP18: null, heterozygous diploid, large-scale survey PMID:17604452
- AXL1: repressible, homozygous diploid, large-scale survey, under repressive conditions PMID:34764269; null, haploid, large-scale survey, synthetic complete medium (SDC), 30 deg PMID:30377286; null, homozygous diploid, systematic mutation set PMID:20543849
- RIM8 (Rim8p): null, haploid, large-scale survey, synthetic complete medium (SDC), 30 deg PMID:30377286; null, heterozygous diploid, classical genetics PMID:10601209; null, homozygous diploid, classical genetics PMID:10601209; 3 more
- CAALFM_C109440WA: null, heterozygous diploid, large-scale survey PMID:17604452
- IFF11: null, homozygous diploid, classical genetics PMID:17371861; null, haploid, large-scale survey, synthetic complete medium (SDC), 30 deg PMID:30377286; null, homozygous diploid, systematic mutation set PMID:20543849
- CAALFM_C102800WA: null, haploid, large-scale survey, synthetic complete medium (SDC), 30 deg PMID:30377286
- CAALFM_C206530WA: null, heterozygous diploid, large-scale survey PMID:17604452
- YAF9: null, homozygous diploid, classical genetics PMID:32320659
- CAALFM_C113810WA: null, haploid, large-scale survey, synthetic complete medium (SDC), 30 deg PMID:30377286
- CAALFM_C502330WA: null, haploid, large-scale survey, synthetic complete medium (SDC), 30 deg PMID:30377286
- CEF1: null, heterozygous diploid, large-scale survey PMID:17604452; null, haploid, large-scale survey, synthetic complete medium (SDC), 30 deg PMID:30377286
- FOX3: null, haploid, large-scale survey, synthetic complete medium (SDC), 30 deg PMID:30377286; null, homozygous diploid, classical genetics PMID:23758791
- CAALFM_C302790WA: null, haploid, large-scale survey, synthetic complete medium (SDC), 30 deg PMID:30377286
- CAS4: null, heterozygous diploid, classical genetics, URA3-blaster technique PMID:18843050; reduction of function, heterozygous diploid, classical genetics, insertion mutation near 3' end PMID:16552442; repressible, homozygous diploid, large-scale survey, under repressive conditions PMID:34764269; 2 more
- FRP5: null, haploid, large-scale survey, synthetic complete medium (SDC), 30 deg PMID:30377286
- CAALFM_C112330WA: null, haploid, large-scale survey, synthetic complete medium (SDC), 30 deg PMID:30377286
- CAALFM_C300360WA (uncharacterized protein): null, haploid, large-scale survey, synthetic complete medium (SDC), 30 deg PMID:30377286
- PDR6: null, haploid, large-scale survey, synthetic complete medium (SDC), 30 deg PMID:30377286; null, homozygous diploid, systematic mutation set PMID:20543849
- MMM1: null, heterozygous diploid, large-scale survey PMID:17604452
- MET8: null, haploid, large-scale survey, synthetic complete medium (SDC), 30 deg PMID:30377286
- TCB3: null, homozygous diploid, classical genetics PMID:36445092; null, haploid, large-scale survey, synthetic complete medium (SDC), 30 deg PMID:30377286; null, heterozygous diploid, large-scale survey PMID:17604452
- CSR1: null, heterozygous diploid, classical genetics, heterozygous deletion PMID:12773383; null, heterozygous diploid, large-scale survey PMID:17604452; repressible, homozygous diploid, large-scale survey, under repressive conditions PMID:34764269; 3 more
- FLU1: null, heterozygous diploid, large-scale survey PMID:17604452; null, haploid, large-scale survey, synthetic complete medium (SDC), 30 deg PMID:30377286; null, homozygous diploid, classical genetics PMID:11065353; 1 more
- CAALFM_CR08520CA: null, haploid, large-scale survey, synthetic complete medium (SDC), 30 deg PMID:30377286
- DCC1: null, heterozygous diploid, large-scale survey PMID:17604452; null, haploid, large-scale survey, synthetic complete medium (SDC), 30 deg PMID:30377286
- UGA4: null, haploid, large-scale survey, synthetic complete medium (SDC), 30 deg PMID:30377286
- CIC1: null, heterozygous diploid, large-scale survey PMID:17604452
- IFE2: null, haploid, large-scale survey, synthetic complete medium (SDC), 30 deg PMID:30377286
- BUD23: null, heterozygous diploid, large-scale survey PMID:17604452
- TPS1 (alpha,alpha-trehalose-phosphate synthase (UDP-forming) TPS1): null, haploid, large-scale survey, synthetic complete medium (SDC), 30 deg PMID:30377286; null, homozygous diploid, classical genetics PMID:9683476; repressible, heterozygous diploid, large-scale survey, one allele is deleted and the other is placed under repressible Tet promoter PMID:14507372; 2 more
- DNM1: null, heterozygous diploid, large-scale survey PMID:17604452; null, haploid, large-scale survey, synthetic complete medium (SDC), 30 deg PMID:30377286
- MDN1: null, heterozygous diploid, large-scale survey PMID:17604452
- CAALFM_C100700WA: null, homozygous diploid, systematic mutation set PMID:20543849
- CAALFM_C500850CA: null, haploid, large-scale survey, synthetic complete medium (SDC), 30 deg PMID:30377286
- SWI1: null, heterozygous diploid, large-scale survey PMID:17604452; null, homozygous diploid, classical genetics PMID:16647065
- CAALFM_C700030WA (uncharacterized protein): null, haploid, large-scale survey, synthetic complete medium (SDC), 30 deg PMID:30377286
- FAT1: null, haploid, large-scale survey, synthetic complete medium (SDC), 30 deg PMID:30377286
- CAALFM_CR07830CA: null, haploid, large-scale survey, synthetic complete medium (SDC), 30 deg PMID:30377286
- HEM15: repressible, homozygous diploid, large-scale survey, under repressive conditions PMID:34764269; null, heterozygous diploid, large-scale survey PMID:17604452
- TGL99: null, homozygous diploid, systematic mutation set PMID:20543849; null, haploid, large-scale survey, synthetic complete medium (SDC), 30 deg PMID:30377286
- PZF1: null, homozygous diploid, systematic mutation set PMID:15964282; null, homozygous diploid, systematic mutation set PMID:19463063; null, heterozygous diploid, large-scale survey PMID:17604452
- DOP1: null, heterozygous diploid, large-scale survey PMID:17604452; null, haploid, large-scale survey, synthetic complete medium (SDC), 30 deg PMID:30377286
- CAALFM_C404380CA: null, haploid, large-scale survey, synthetic complete medium (SDC), 30 deg PMID:30377286
- CAALFM_C603180CA: null, heterozygous diploid, large-scale survey PMID:17604452; null, haploid, large-scale survey, synthetic complete medium (SDC), 30 deg PMID:30377286
- CAALFM_CR03640CA: null, heterozygous diploid, large-scale survey PMID:17604452; null, haploid, large-scale survey, synthetic complete medium (SDC), 30 deg PMID:30377286; null, homozygous diploid, systematic mutation set PMID:20543849
- RCA1: null, homozygous diploid, classical genetics PMID:22253597; null, haploid, large-scale survey, synthetic complete medium (SDC), 30 deg PMID:30377286
- CAALFM_C701430CA: null, heterozygous diploid, large-scale survey PMID:17604452; null, haploid, large-scale survey, synthetic complete medium (SDC), 30 deg PMID:30377286
- IML2: repressible, homozygous diploid, large-scale survey, under repressive conditions PMID:34764269; null, haploid, large-scale survey, synthetic complete medium (SDC), 30 deg PMID:30377286
- CAALFM_C103830CA: null, heterozygous diploid, large-scale survey PMID:17604452
- SET6: null, homozygous diploid, systematic mutation set PMID:20543849; null, haploid, large-scale survey, synthetic complete medium (SDC), 30 deg PMID:30377286
- STE13: null, heterozygous diploid, large-scale survey PMID:17604452; null, heterozygous diploid, classical genetics, heterozygous transposon insertion PMID:12773383; null, homozygous diploid, systematic mutation set PMID:20543849; 1 more
- CAALFM_C403290WA: null, haploid, large-scale survey, synthetic complete medium (SDC), 30 deg PMID:30377286
- CAALFM_C106720CA: null, heterozygous diploid, large-scale survey PMID:17604452; null, homozygous diploid, systematic mutation set PMID:20543849; null, haploid, large-scale survey, synthetic complete medium (SDC), 30 deg PMID:30377286
- ARO3: null, haploid, large-scale survey, synthetic complete medium (SDC), 30 deg PMID:30377286; null, homozygous diploid, classical genetics PMID:8625423
- NMD3: null, heterozygous diploid, large-scale survey PMID:17604452
- MNN10: null, haploid, large-scale survey, synthetic complete medium (SDC), 30 deg PMID:30377286; null, homozygous diploid, classical genetics PMID:27144456
- HYU1: null, haploid, large-scale survey, synthetic complete medium (SDC), 30 deg PMID:30377286
- OPT6: null, heterozygous diploid, large-scale survey PMID:17604452; null, haploid, large-scale survey, synthetic complete medium (SDC), 30 deg PMID:30377286; null, homozygous diploid, systematic mutation set PMID:20543849
- CAALFM_C603430CA: null, haploid, large-scale survey, synthetic complete medium (SDC), 30 deg PMID:30377286; null, heterozygous diploid, large-scale survey PMID:17604452
- CAALFM_C104470CA (uncharacterized protein): null, haploid, large-scale survey, synthetic complete medium (SDC), 30 deg PMID:30377286
- AGA1: null, homozygous diploid, classical genetics PMID:31239372; null, haploid, large-scale survey, synthetic complete medium (SDC), 30 deg PMID:30377286
- CAALFM_C403530WA: null, haploid, large-scale survey, synthetic complete medium (SDC), 30 deg PMID:30377286; repressible, homozygous diploid, large-scale survey, under repressive conditions PMID:34764269
- CAALFM_C602950CA: null, haploid, large-scale survey, synthetic complete medium (SDC), 30 deg PMID:30377286
- MMS22: null, haploid, large-scale survey, synthetic complete medium (SDC), 30 deg PMID:30377286; repressible, homozygous diploid, large-scale survey, under repressive conditions PMID:34764269; repressible, heterozygous diploid, classical genetics, repressing conditions (met/cys) PMID:26438292
- CAALFM_CR10170CA: null, haploid, large-scale survey, synthetic complete medium (SDC), 30 deg PMID:30377286
- CAALFM_CR07680CA: null, haploid, large-scale survey, synthetic complete medium (SDC), 30 deg PMID:30377286
- CAALFM_C202090WA: null, haploid, large-scale survey, synthetic complete medium (SDC), 30 deg PMID:30377286; repressible, homozygous diploid, large-scale survey, under repressive conditions PMID:34764269
- CAALFM_C101080WA: null, haploid, large-scale survey, synthetic complete medium (SDC), 30 deg PMID:30377286; repressible, homozygous diploid, large-scale survey, under repressive conditions PMID:34764269
- CAALFM_C101220CA: null, haploid, large-scale survey, synthetic complete medium (SDC), 30 deg PMID:30377286
- MOB2: null, homozygous diploid, classical genetics, URA3-blaster technique PMID:18843050; null, heterozygous diploid, large-scale survey PMID:17604452; null, heterozygous diploid, classical genetics, URA3-blaster technique PMID:18843050; 1 more
- MIR1: null, heterozygous diploid, large-scale survey PMID:17604452; repressible, homozygous diploid, large-scale survey, under repressive conditions PMID:34764269; null, homozygous diploid, classical genetics PMID:40083413
- SSN8: null, homozygous diploid, systematic mutation set PMID:14663094; repressible, homozygous diploid, systematic mutation set, repressing conditions (YPD+100 ug/ml tetracycline or 20 ug/m PMID:25375174; null, haploid, large-scale survey, synthetic complete medium (SDC), 30 deg PMID:30377286; 1 more
- OMA1: repressible, homozygous diploid, large-scale survey, under repressive conditions PMID:34764269; null, haploid, large-scale survey, synthetic complete medium (SDC), 30 deg PMID:30377286; null, homozygous diploid, classical genetics PMID:27325672
- MRS4 (Fe(2+) transporter): null, haploid, large-scale survey, synthetic complete medium (SDC), 30 deg PMID:30377286; null, homozygous diploid, classical genetics PMID:37432019
- CKA1: repressible, homozygous diploid, large-scale survey, under repressive conditions PMID:34764269; null, haploid, large-scale survey, synthetic complete medium (SDC), 30 deg PMID:30377286; null, heterozygous diploid, large-scale survey PMID:17604452; 1 more
- CIS303: null, haploid, large-scale survey, synthetic complete medium (SDC), 30 deg PMID:30377286
- CAALFM_C602480WA: null, haploid, large-scale survey, synthetic complete medium (SDC), 30 deg PMID:30377286; null, heterozygous diploid, large-scale survey PMID:17604452
- CAALFM_C103260WA: null, haploid, large-scale survey, synthetic complete medium (SDC), 30 deg PMID:30377286
- RPS22A: null, heterozygous diploid, large-scale survey PMID:17604452; repressible, homozygous diploid, large-scale survey, under repressive conditions PMID:34764269
- RIM1: repressible, homozygous diploid, large-scale survey, under repressive conditions PMID:34764269
- CAALFM_C101680CA: repressible, homozygous diploid, large-scale survey, under repressive conditions PMID:34764269
- QCR10: null, homozygous diploid, classical genetics PMID:36923588; null, haploid, large-scale survey, synthetic complete medium (SDC), 30 deg PMID:30377286
- RPP1B: null, heterozygous diploid, large-scale survey PMID:17604452; null, haploid, large-scale survey, synthetic complete medium (SDC), 30 deg PMID:30377286
- CAALFM_C110580CA: null, haploid, large-scale survey, synthetic complete medium (SDC), 30 deg PMID:30377286
- CAALFM_C109570WA: null, heterozygous diploid, large-scale survey PMID:17604452; null, haploid, large-scale survey, synthetic complete medium (SDC), 30 deg PMID:30377286
- MSN5: null, haploid, large-scale survey, synthetic complete medium (SDC), 30 deg PMID:30377286
- HOM2 (aspartate-semialdehyde dehydrogenase): null, haploid, large-scale survey, synthetic complete medium (SDC), 30 deg PMID:30377286; null, heterozygous diploid, large-scale survey PMID:17604452
- STP1: null, homozygous diploid, classical genetics PMID:16227594; null, homozygous diploid, classical genetics PMID:34289370; null, heterozygous diploid, classical genetics PMID:16227594; 1 more
- CAALFM_C210870WA: null, heterozygous diploid, large-scale survey PMID:17604452
- CAALFM_C205560WA (uncharacterized protein): null, haploid, large-scale survey, synthetic complete medium (SDC), 30 deg PMID:30377286; null, homozygous diploid, systematic mutation set PMID:20141603; null, heterozygous diploid, large-scale survey PMID:17604452
- ECM18 (alpha/beta hydrolase family protein): null, homozygous diploid, classical genetics PMID:17873081
- CYT2: null, heterozygous diploid, large-scale survey PMID:17604452; null, haploid, large-scale survey, synthetic complete medium (SDC), 30 deg PMID:30377286
- CAALFM_C600980CA (uncharacterized protein): repressible, homozygous diploid, large-scale survey, under repressive conditions PMID:34764269; null, homozygous diploid, systematic mutation set PMID:20543849; null, haploid, large-scale survey, synthetic complete medium (SDC), 30 deg PMID:30377286
- CAALFM_C701710WA: null, haploid, large-scale survey, synthetic complete medium (SDC), 30 deg PMID:30377286; null, homozygous diploid, systematic mutation set PMID:20543849
- CAALFM_C703820CA: null, haploid, large-scale survey, synthetic complete medium (SDC), 30 deg PMID:30377286
- FGR51: null, homozygous diploid, systematic mutation set PMID:20543849; null, heterozygous diploid, classical genetics, heterozygous transposon insertion PMID:12773383; null, haploid, large-scale survey, synthetic complete medium (SDC), 30 deg PMID:30377286
- CAALFM_CR02620CA: null, heterozygous diploid, large-scale survey PMID:17604452; null, haploid, large-scale survey, synthetic complete medium (SDC), 30 deg PMID:30377286; null, homozygous diploid, systematic mutation set PMID:20543849
- APL1: null, homozygous diploid, systematic mutation set PMID:20141603; null, haploid, large-scale survey, synthetic complete medium (SDC), 30 deg PMID:30377286
- CAALFM_C307800CA: null, heterozygous diploid, large-scale survey PMID:17604452
- CAALFM_CR04830CA: null, haploid, large-scale survey, synthetic complete medium (SDC), 30 deg PMID:30377286
- LDB17: null, haploid, large-scale survey, synthetic complete medium (SDC), 30 deg PMID:30377286
- BCY1: null, heterozygous diploid, large-scale survey PMID:17604452; null, homozygous diploid, classical genetics PMID:28105026; repressible, homozygous diploid, large-scale survey, under repressive conditions PMID:34764269; 1 more
- NCB2: null, heterozygous diploid, large-scale survey PMID:17604452
- CAALFM_C111250WA: null, haploid, large-scale survey, synthetic complete medium (SDC), 30 deg PMID:30377286
- FAB1: null, homozygous diploid, classical genetics PMID:12117957; null, heterozygous diploid, large-scale survey PMID:17604452
- PLB2: null, heterozygous diploid, large-scale survey PMID:17604452; null, haploid, large-scale survey, synthetic complete medium (SDC), 30 deg PMID:30377286
- CAALFM_CR03200CA: null, heterozygous diploid, large-scale survey PMID:17604452
- TAZ1: null, haploid, large-scale survey, synthetic complete medium (SDC), 30 deg PMID:30377286
- UGA33: null, homozygous diploid, classical genetics, insertion mutant, independent SN152 deletion mutant strain also tested PMID:22359502; null, homozygous diploid, systematic mutation set PMID:15964282; null, haploid, large-scale survey, synthetic complete medium (SDC), 30 deg PMID:30377286
- CAALFM_C101630WA: repressible, homozygous diploid, large-scale survey, under repressive conditions PMID:34764269
- CAALFM_C307070CA: null, haploid, large-scale survey, synthetic complete medium (SDC), 30 deg PMID:30377286
- CAALFM_C200650WA: null, haploid, large-scale survey, synthetic complete medium (SDC), 30 deg PMID:30377286; null, homozygous diploid, systematic mutation set PMID:20543849
- CAALFM_C503880CA: null, haploid, large-scale survey, synthetic complete medium (SDC), 30 deg PMID:30377286
- CAALFM_CR07310WA: null, haploid, large-scale survey, synthetic complete medium (SDC), 30 deg PMID:30377286
- SEH1: null, haploid, large-scale survey, synthetic complete medium (SDC), 30 deg PMID:30377286; null, heterozygous diploid, large-scale survey PMID:17604452
- CAALFM_C700200WA: null, haploid, large-scale survey, synthetic complete medium (SDC), 30 deg PMID:30377286
- OSM1: null, heterozygous diploid, large-scale survey PMID:17604452; null, haploid, large-scale survey, synthetic complete medium (SDC), 30 deg PMID:30377286
- CDC50: null, haploid, large-scale survey, synthetic complete medium (SDC), 30 deg PMID:30377286
- TRP5: null, haploid, large-scale survey, synthetic complete medium (SDC), 30 deg PMID:30377286; null, heterozygous diploid, large-scale survey PMID:17604452
- IFF6: null, haploid, large-scale survey, synthetic complete medium (SDC), 30 deg PMID:30377286; null, homozygous diploid, systematic mutation set PMID:20543849; repressible, homozygous diploid, large-scale survey, under repressive conditions PMID:34764269
- CAALFM_C700810WA: null, haploid, large-scale survey, synthetic complete medium (SDC), 30 deg PMID:30377286; repressible, homozygous diploid, large-scale survey, under repressive conditions PMID:34764269
- GSL1: null, haploid, large-scale survey, synthetic complete medium (SDC), 30 deg PMID:30377286; null, homozygous diploid, classical genetics PMID:29358288
- CAALFM_C106770WA: null, heterozygous diploid, large-scale survey PMID:17604452
- CAALFM_C210600WA: null, haploid, large-scale survey, synthetic complete medium (SDC), 30 deg PMID:30377286; repressible, homozygous diploid, large-scale survey, under repressive conditions PMID:34764269
- CAALFM_CR07340CA: null, haploid, large-scale survey, synthetic complete medium (SDC), 30 deg PMID:30377286
- PCT1: null, heterozygous diploid, large-scale survey PMID:17604452; null, haploid, large-scale survey, synthetic complete medium (SDC), 30 deg PMID:30377286
- RBT5: repressible, homozygous diploid, large-scale survey, under repressive conditions PMID:34764269; null, homozygous diploid, systematic mutation set PMID:20543849; null, homozygous diploid, classical genetics PMID:21414038; 4 more
- LYS2: null, haploid, large-scale survey, synthetic complete medium (SDC), 30 deg PMID:30377286; null, heterozygous diploid, large-scale survey PMID:17604452; unspecified, unknown ploidy, classical genetics PMID:2050413; 2 more
- YMC2: null, heterozygous diploid, large-scale survey PMID:17604452; null, haploid, large-scale survey, synthetic complete medium (SDC), 30 deg PMID:30377286
- CAALFM_C503980WA (uncharacterized protein): null, haploid, large-scale survey, synthetic complete medium (SDC), 30 deg PMID:30377286
- PPR4: null, haploid, large-scale survey, synthetic complete medium (SDC), 30 deg PMID:30377286; null, homozygous diploid, classical genetics PMID:39073444
- FRE9: null, haploid, large-scale survey, synthetic complete medium (SDC), 30 deg PMID:30377286
- VPS35: null, haploid, large-scale survey, synthetic complete medium (SDC), 30 deg PMID:30377286; null, heterozygous diploid, large-scale survey PMID:17604452
- MES1: null, heterozygous diploid, large-scale survey PMID:17604452
- LYS12: null, haploid, large-scale survey, synthetic complete medium (SDC), 30 deg PMID:30377286; null, heterozygous diploid, large-scale survey PMID:17604452
- CAALFM_C403960WA (uncharacterized protein): null, haploid, large-scale survey, synthetic complete medium (SDC), 30 deg PMID:30377286
- CAALFM_C505210WA: null, haploid, large-scale survey, synthetic complete medium (SDC), 30 deg PMID:30377286; null, homozygous diploid, systematic mutation set PMID:20543849
